Organism: Homo sapiens
Source: miEAA, NPInter mature

microRNAs (17):
- hsa-miR-1183
- hsa-miR-1248
- hsa-miR-125b-5p
- hsa-miR-1282
- hsa-miR-129-2-3p
- hsa-miR-2052
- hsa-miR-21-3p
- hsa-miR-3126-3p
- hsa-miR-3133
- hsa-miR-33a-3p
- hsa-miR-33b-3p
- hsa-miR-345-5p
- hsa-miR-526b-3p
- hsa-miR-635
- hsa-miR-653-5p
- hsa-miR-664a-3p
- hsa-miR-877-3p

microRNA set: SMC2
